# YY2 (YY2 transcription factor)

Organism: Homo sapiens
Source: ChEA3 tissue library, pancreas
Content: genes co-expressed with the factor in samples of this tissue

Co-expressed genes (300):
EEF1E1P1, DDX47, TRIM55, TPRG1, ACTL6A, RP11-114H23.3, FASTKD3, NIP7, ATP1B3, NPM1P9, PBK, EBNA1BP2, PDHA1, CCDC190, RPP40, MRPL15, NUDT19, C5orf34, RFC4, FARSB, AK4P3, NUP37, RP11-640N20.6, PPIA, UMPS,
PJVK, GSTT2B, FAM86JP, CKS2, RP11-381E24.1, ARMC12, NME1, PTTG1, AC083899.3, GNL3LP1, C1QBP, CCNB1, PMS2P10, ALDH7A1, CCNB2, SRSF7, YARS2, CDK7, DRC11, NDC80, PWP1, TIMM8A, ACOT9, ZC3HC1, RFC3,
PPIAP29, IL12A, CFAP57, NDUFV2P1, ERCC8, CDKN3, SRRM1P2, NPM1P21, HSPE1, FAM216A, PDZD11, VXN, NPM1P6, NOP16, CDCA7, GLMN, NQO1, CENPN, MB21D2, MALSU1, PIGW, PSMA2, KNSTRN, RPS6P25, RUVBL1,
TPI1P1, UTP15, TRBV12-4, RDM1, TIMCC, SUV39H2, RBBP7, PMS2P1, HAUS1P1, MIS18A, DKC1, RP11-153M3.1, BRINP3, WDR12, MTFR2, DPH6, NAE1, NUF2, LRR1, MRPS9, TAF9, PTRH2, UTP4, SUPV3L1, MRPL58,
POLR1C, PTCD2, GTF2H2C_2, PSMB7, GNRH1, CDC20P1, CKS1B, TRMT61B, HPRT1, BFSP1, KLHL10, AC018641.7, NDUFS2, CENPW, TIMM23, PSMG1, SRGN, ERCC1, ZNF30, GCSHP5, GMPS, NOG, RPF2, C6orf52, SLC66A1LP,
MRPL35, NUP35, RP11-756A22.7, NIFK, PRMT3, SFR1, FBXO5, PARPBP, DNAAF10, WDR75, SUMO2P17, GEMIN5, PHB1, TSACC, COQ3, GPAT3, EIF3M, NOP58, CDC123, PPIAL4A, CPSF3, LIPA, TRMT10C, CFAP299, ITGB1BP1,
BUB3, CHCHD3, DLX1, CDCA3, FAAHP1, ATIC, INTS13, RPSAP22, AK2, PDCD2L, RIDA, NEK2, PEX3, RAN, RPS7P1, PPIAP19, LSM12, AC097711.1, UBE2C, TIMM17A, PSMA3, TFB2M, RP1-228P16.1, PPIAP6, PKD1L1,
MRPL39, PIMREG, TM4SF18, AUNIP, KPNA2, DNER, S100A5, MAD2L1, EXOSC5, SMS, RP3-461F17.3, ZNF280A, AC069154.4, CHEK2, RAET1K, MRPS22, PPIH, PCOLCE2, RFC5, AC005019.2, RP11-84C10.1, TMEM177, GART, GLA, YAE1,
CCNE2, NPM1, CENPK, APOBEC3B, RP11-123M21.2, CENPQ, WDR53, RP11-269M20.1, KCNE2, IDH3B, LYAR, RTN4IP1, NPM1P24, PPIAP31, SGK1, AIFM1, OIP5, ACTRT3, SNRPC, ABITRAM, DESI2, TRBV13, H2AZ1, UAP1, PDCD5,
RPL24P2, PAK1IP1, RP11-144L1.8, CHCHD4, VPS26A, HSPE1P6, SHCBP1, TPTE2P6, ATP5PO, RP11-216N21.1, THOC3, COQ2, ALG8, CH17-270A2.2, PSMA1, CYB5B, ABCC2, HENMT1, NUDT1, RPL31P50, SF3B6, LDHAP4, MRPL3, NPM1P19, UCK2,
TMEM209, OSGEPL1, SHC3, NPM1P38, GS1-393G12.13, MOK, RFC2, BRIX1, MRPS17, RAD51AP1, SSB, CNIH4, AC007679.1, MND1, CDC23, CYP4Z1, CARD17P, RP11-415K20.1, MARS2, KRABD4, PMS2P7, NPM1P18, RP11-556O9.4, MT1A, FSD1,
HCN1, ANKRD31, PCNA, SLCO1B3, TMEM81, GABRD, RP11-38C17.1, NDC1, MRM2, SLC16A1, PRPS2, MRPL36, LIN9, RP11-329A14.1, AIMP2, TRIP13, ZNF887P, GLRX3, MCCC2, EEF1E1, GYG1P1, NKX2-5, GINS2, EIF4A1P4, IQCJ
